cystic leukoencephalopathy without megalencephaly
Homo sapiens, GenCC gene-disease validity submissions

Identifier: MONDO:0013058

Genes (2):
- NDUFA2 (NADH:ubiquinone oxidoreductase subunit A2): supportive (autosomal recessive, Orphanet) PMID:28857146
- RNASET2 (ribonuclease T2): moderate (autosomal recessive, Ambry Genetics); definitive (autosomal recessive, Illumina) PMID:19525954 PMID:21199949; strong (autosomal recessive, Labcorp Genetics (formerly Invitae)) PMID:19525954 PMID:25044680; supportive (autosomal recessive, Orphanet) PMID:19525954; 2 more
